laryngeal squamous cell carcinoma
Rattus norvegicus, Rat Genome Database disease ontology annotations

A laryngeal carcinoma that has material basis in squamous cells.

Identifier: DOID:2876
Synonyms: epidermoid carcinoma of the larynx; squamous cell carcinoma of larynx
Parent terms: is a squamous cell carcinoma; is a laryngeal carcinoma
Evidence codes: ISO sequence orthology

Genes annotated directly (26):
- Chd4 (chromodomain helicase DNA binding protein 4): exacerbates, ISO PMID:33315534
- Msh2 (mutS homolog 2): disease progression, ISO PMID:23787767
- Cat (catalase): ISO PMID:8138195
- Xrcc1 (X-ray repair cross complementing 1): ISO from ClinVar
- Mir31 (microRNA 31): disease progression, ISO PMID:29737563
- Plcg1 (phospholipase C, gamma 1): ameliorates, ISO PMID:33466212
- Gpx1 (glutathione peroxidase 1): disease progression, ISO PMID:27188866; ISO PMID:28641905
- Mir136 (microRNA 136): ISO PMID:32014687
- Erbb2 (erb-b2 receptor tyrosine kinase 2): disease progression, ISO PMID:22549618
- Egfr (epidermal growth factor receptor): disease progression, ISO PMID:22549618
- Ada (adenosine deaminase): ISO PMID:8138195
- Mmp2 (matrix metallopeptidase 2): ISO PMID:17786346
- Ptger2 (prostaglandin E receptor 2): disease progression, ISO PMID:26034388
- Rela (RELA proto-oncogene, NF-kB subunit): severity, ISO PMID:19513509
- Mir21 (microRNA 21): exacerbates, ISO PMID:35117730
- Xdh (xanthine dehydrogenase): ISO PMID:8138195
- Nat2 (N-acetyltransferase 2): susceptibility, ISO PMID:16155914; ISO PMID:19922706
- Foxl2 (forkhead box L2): exacerbates, ISO PMID:32517588
- Mir10a (microRNA 10a): severity, ISO PMID:35117730
- Erbb3 (erb-b2 receptor tyrosine kinase 3): disease progression, ISO PMID:22549618
- Map2k4 (mitogen activated protein kinase kinase 4): severity, ISO PMID:19513509
- Erbb4 (erb-b2 receptor tyrosine kinase 4): disease progression, ISO PMID:22549618
- Cdc73 (cell division cycle 73): disease progression, ISO PMID:27334641
- Cttn (cortactin): disease progression, ISO PMID:18991334
- Mlh1 (mutL homolog 1): disease progression, ISO PMID:23787767
- Cdkn1a (cyclin-dependent kinase inhibitor 1A): ISO PMID:15646812

Shown not to apply (1):
- Gpx1 : no association, ISO PMID:24074040
